Organism: Mus musculus
Source: Alliance of Genome Resources disease annotations
Evidence codes: IEA electronic annotation

Associated genes (1):
- Mbtps2 (membrane-bound transcription factor peptidase, site 2): implicated via orthology, IEA based on MBTPS2 (Hsa)

Disease: X-linked mutilating palmoplantar keratoderma with periorificial keratotic plaques
A mutilating palmoplantar keratoderma with periorificial keratotic plaques that has material basis in hemizygous mutation in the MBTPS2 gene on chromosome Xp22.12.
Identifier: DOID:0112012
Synonyms: OLMSX; PPKMX; X-linked Olmsted syndrome
Parent terms: is a X-linked recessive disease; is a mutilating palmoplantar keratoderma with periorificial keratotic plaques
